# PMC4929757-12864 2016 2831 MOESM3 ESM.xlsx-SP1 Subset F0 02 C5-Alternate Codon SP1

Organism: Homo sapiens
Source: Enrichr library Rummagene transcription factors
Set type: gene sets mined from supplementary tables of open-access papers
Resource: https://rummagene.com/

Genes (20):
GLYAT, TAT, AGT, GCA, GGTLC3, GGT3P, MPG, GGT2P, GGTLC2, GLS, SERPINA1, GGT1, DOCK11, ITGA2B, GGTLC1, CAT, AGA, FLVCR2, GUCY2C, GCG

Study: PMC4929757
